Organism: Homo sapiens
Source: ChEA3 tissue library, endocrine glands
Content: genes co-expressed with the factor in samples of this tissue

Co-expressed genes (300):
RP11-404O13.4 RP11-134G8.6 ATP1B4 RPL29P19 CTD-2184D3.1 RIC3 DHRSX POLM RP3-370M22.8 WASH2P RP11-209A2.1 VMAC ACSF3 B9D1 RP11-475C16.1 DADB-127H9.10 DCAKD RTL8C DGUOK DAMA-236L13.20 RP11-353H3.1 SYT9 TMEM8B COMMD3-BMI1 DUXAP7
RP11-522B15.6 TUBBP1 HEMK1 LYSET GADL1 HMGB1P39 ICA1L RP11-69M1.3 MRPS9 RP11-745A24.2 RP11-254B13.4 GGTA1P COMMD3 RP11-606M12.1 RP11-215A21.2 CLK3 POLN ADGRG4 ZNF385C TBPL2 RPL13P12 CYP4F22 CTC-512J14.7 NDUFA8 FLAD1
ERVMER34-1 RP11-560G2.2 POLR2I RPL23AP82 MROH7 ANKZF1 CTD-2301A4.1 NDUFB8 AGBL2 ZNF492 SAMD15 GADD45G ZDHHC12 SLC25A5P1 AC019050.1 DCC ZNF780A PPP1R14A ESRP1 SRRD RP11-280O24.3 COL21A1 PITPNA BCL2L15 KCNC2
NDUFAF3 ZNF660 SLC23A3 EPHA10 TACR2 CFAP57 AC009245.3 FDPSP8 ZNF418 UTS2B MTX1 PNPLA4 RNASEH2C RPL7P2 AIFM1 NUCLEOLINP1 XXYAC-YRM2136_A.2 PEX11G TRPM8 RP11-270M14.1 RALBP1 FAM174C LLNLR-285B5.1 CACNA1F ZNF18
CD2BP2 AC009948.7 TMPRSS3 CHL1 CHRM2 ABC7-42391500H16.4 C4BPA SELENOH CACNA1G SNRNP35 RPS3AP26 RP11-274E7.2 MTCO1P45 SNRPN RP11-624L12.1 MYT1L MCTS1 SLC38A9 EEF1DP1 PARP6 GAPDHP71 GCC1 MYB HMGCL GUK1
RPS2P28 TRIM34 ZNF425 CCDC51 TP53I13 AC006386.1 AC012005.1 CAPRIN2 ENTREP3 CTD-2545G14.7 CD180 DNAAF1 RP11-352E6.2 NPAS3 WDR83 RP11-367G18.2 MTCO1P14 RP3-393P12.1 TUBB4A DHRS7B VTI1B SYT17 RDH16 ATOX1 ZNF584
RPL7AP4 HNRNPA1P40 GAPDHP44 RP1-283E3.4 RPS6P25 ZNF573 KLRG1 RP11-84O12.2 MRPL24 AC074117.13 MRO RPL3P8 TBC1D27P RPL29P28 CTD-2267D19.4 SEC62 MTCO2P12 RP11-425L10.1 ATP5MC2P4 RBBP4P1 MOV10L1 TIMM8BP2 WASH6P EEF1A1P4 TFIP11
PDIA5 WHAMMP3 GAPDHP2 RPL23AP58 SLC25A5P3 TJAP1 RP11-296P7.4 CHEK2 RPS10P5 TUBB8P9 CHCHD2P8 ALDH8A1 MSANTD1 HMGN1P35 CHCHD2P7 SCML4 CFAP91 MRPL14 AC010468.1 KB-1683C8.1 OAS1 AC021016.7 RPL19P21 MIX23P3 RPS10P14
RNF170 WDR73 TUBB4BP3 SPICE1 MYOZ3 AC016734.2 RP13-383K5.4 KCTD19 S100A11P2 RP11-14K2.1 RP11-255B23.1 B3GNT4 CREB3L4 HMGN2P36 UBBP3 DYNC2LI1 RP11-81A1.3 HSPE1P6 RBBP4P4 DNASE1L3 SERINC4 GPATCH1 HDHD5 RPL35AP35 RPL4P5
GPR12 ELOVL3 CTD-2192J16.15 RP11-382D8.5 FDPSP5 PGAM1P2 RPSAP5 RP11-391L3.5 RPS23P9 FAXC RP11-112J1.1 FZD3 PRDX2P4 SPATA6L RP11-1109M24.14 RP11-178D12.2 CDK20 RP11-630I5.1 CXorf38 MT1A MAT2B TPI1P2 CTD-2062F14.2 TRAPPC2P3 GAPDHP21
MLH1 RBBP4P5 NMRK2 RPL7AP11 GAPDHP19 PRSS3P3 RP11-436J20.1 CTD-2200P10.1 TMIGD2 RP11-107F6.4 RPL23AP41 RP11-536C10.1 RPS15AP17 EI24P2 ALG1L15P RPL21P39 RP11-848P1.9 ATP6V1E1P1 NHP2P1 RPL5P23 GOLGA2P5 MICOS13 IGHV7-81 SMARCE1P6 MYL6P5
RP11-569A2.2 RPL7P26 PHB1P4 RP11-543E8.2 RPL5P24 TSPAN12 RP11-766H1.1 AC007386.3 FTLP17 GSTA12P RPL35P5 RP11-471B18.1 GSTA7P TMEM67 PRICKLE4 NSUN4 TRAPPC2L PRR13P5 ABCC6P2 ZNF90P1 CHCHD2P2 PHKG2 RPL3P3 HFE STRADBP1

Transcription factor: ZNF135 (zinc finger protein 135)
